Organism: Bos taurus
Source: Gene Ontology annotations
Aspect: biological process
Evidence codes: IBA biological aspect of ancestor; IDA direct assay; IEA electronic annotation; ISS sequence or structural similarity

Genes annotated directly (2):
- SLC18A2 (solute carrier family 18 member A2): involved in, IDA PMID:8307150
- SLC6A4 (solute carrier family 6 member 4): involved in, ISS; IBA; IEA

Genes annotated directly: involved in, IEA (5):
- SLC18A3 (solute carrier family 18 member A3)
- SLC22A1 (solute carrier family 22 member 1)
- SLC22A2 (solute carrier family 22 member 2)
- SLC22A3 (solute carrier family 22 member 3)
- SLC29A4 (solute carrier family 29 member 4)

GO term: serotonin uptake
The directed movement of serotonin into a cell, typically presynaptic neurons or glial cells. Serotonin (5-hydroxytryptamine) is a monoamine neurotransmitter occurring in the peripheral and central nervous systems.
Identifier: GO:0051610
Synonyms: 5-HT uptake; 5-hydroxytryptamine uptake; 5HT uptake; serotonin import
Parent terms: is a organic hydroxy compound transport; is a nitrogen compound transport; is a neurotransmitter reuptake
